Gene list: transmembrane receptor protein tyrosine kinase signaling pathway (GO:0007169)
Species: Caenorhabditis elegans
Database: WormEnrichr library GO Biological Process GeneRIF
Set type: genes linked to the term through PubMed papers that mention both

Genes (46):
agef-1 aip-1 arf-5 cam-1 cdc-42 cdk-8 cmk-1 daf-16 daf-2 ddr-2 dep-1 egl-1 erm-1 hel-1 ida-1 let-23 let-60 lin-1 lin-12 lin-17 lin-18 lin-3 mbk-1 mom-5 nhr-49
npr-1 par-3 par-6 pat-3 pha-4 plr-1 prg-1 rig-3 rsks-1 sacy-1 sek-1 shc-1 skn-1 sur-2 svh-2 tatn-1 tol-1 unc-101 vab-1 vang-1 vav-1
